Organism: Homo sapiens
Source: Enrichr library CellMarker Augmented 2021
Set type: marker genes of a cell type
Resource: http://biocc.hrbmu.edu.cn/CellMarker/

Genes (99):
- TFF1 (trefoil factor 1)
- TMC4 (transmembrane channel like 4)
- C1orf116 (chromosome 1 open reading frame 116)
- ELF3 (E74 like ETS transcription factor 3)
- POF1B (POF1B actin binding protein)
- GGT6 (gamma-glutamyltransferase 6)
- PRSS22 (serine protease 22)
- PI3 (peptidase inhibitor 3)
- SLC6A14 (solute carrier family 6 member 14)
- TMPRSS2 (transmembrane serine protease 2)
- MUC13 (mucin 13, cell surface associated)
- PROM2 (prominin 2)
- KRT4 (keratin 4)
- ANKRD22 (ankyrin repeat domain 22)
- LIPH (lipase H)
- OLFM4 (olfactomedin 4)
- COL17A1 (collagen type XVII alpha 1 chain)
- CEACAM5 (CEA cell adhesion molecule 5)
- TRIM31 (tripartite motif containing 31)
- SLPI (secretory leukocyte peptidase inhibitor)
- ZG16B (zymogen granule protein 16B)
- TMC5 (transmembrane channel like 5)
- CXCL17 (C-X-C motif chemokine ligand 17)
- SPINT1 (serine peptidase inhibitor, Kunitz type 1)
- SCNN1B (sodium channel epithelial 1 subunit beta)
- ST6GALNAC1 (ST6 N-acetylgalactosaminide alpha-2,6-sialyltransferase 1)
- TTC22 (tetratricopeptide repeat domain 22)
- SDR16C5 (short chain dehydrogenase/reductase family 16C member 5)
- SPDEF (SAM pointed domain containing ETS transcription factor)
- LCN2 (lipocalin 2)
- MUC2 (mucin 2, oligomeric mucus/gel-forming)
- CYP4F12 (cytochrome P450 family 4 subfamily F member 12)
- C1orf210 (chromosome 1 open reading frame 210)
- ST14 (ST14 transmembrane serine protease matriptase)
- PDZK1IP1 (PDZK1 interacting protein 1)
- CEACAM6 (CEA cell adhesion molecule 6)
- SCEL (sciellin)
- SACK1E (scaffolding CK1 anchoring protein E)
- TACSTD2 (tumor associated calcium signal transducer 2)
- KRT23 (keratin 23)
- SCNN1A (sodium channel epithelial 1 subunit alpha)
- SLC44A4 (solute carrier family 44 member 4)
- KLF5 (KLF transcription factor 5)
- DUOX2 (dual oxidase 2)
- GPX2 (glutathione peroxidase 2)
- FXYD3 (FXYD domain containing ion transport regulator 3)
- DUOXA2 (dual oxidase maturation factor 2)
- CEACAM1 (CEA cell adhesion molecule 1)
- RBM47 (RNA binding motif protein 47)
- MUC5AC (mucin 5AC, oligomeric mucus/gel-forming)
- ITGB6 (integrin subunit beta 6)
- FUT3 (fucosyltransferase 3 (Lewis blood group))
- GCNT3 (glucosaminyl (N-acetyl) transferase 3, mucin type)
- EVPL (envoplakin)
- PRSS8 (serine protease 8)
- PTK6 (protein tyrosine kinase 6)
- MISP (mitotic spindle positioning)
- TMEM45B (transmembrane protein 45B)
- CAPN8 (calpain 8)
- GRHL2 (grainyhead like transcription factor 2)
- PRRG4 (proline rich and Gla domain 4)
- MUC20 (mucin 20, cell surface associated)
- FAM3D (FAM3 metabolism regulating signaling molecule D)
- ATP2C2 (ATPase secretory pathway Ca2+ transporting 2)
- GALNT3 (polypeptide N-acetylgalactosaminyltransferase 3)
- TMPRSS4 (transmembrane serine protease 4)
- CLCA4 (chloride channel accessory 4)
- PLEKHS1 (pleckstrin homology domain containing S1)
- C9orf152 (chromosome 9 open reading frame 152)
- KLK12 (kallikrein related peptidase 12)
- FUT2 (fucosyltransferase 2 (H blood group))
- CLDN4 (claudin 4)
- CDH1 (cadherin 1)
- C19orf33 (chromosome 19 open reading frame 33)
- S100A14 (S100 calcium binding protein A14)
- CAPN13 (calpain 13)
- AGR3 (anterior gradient 3, protein disulphide isomerase family member)
- TFF3 (trefoil factor 3)
- MS4A8 (membrane spanning 4-domains A8)
- ILDR1 (immunoglobulin like domain containing receptor 1)
- AGR2 (anterior gradient 2, protein disulphide isomerase family member)
- TJP3 (tight junction protein 3)
- TSPAN1 (tetraspanin 1)
- BICDL2 (BICD family like cargo adaptor 2)
- CDC50B (cell division cycle 50 P4-ATPase accessory subunit B)
- MPZL2 (myelin protein zero like 2)
- TCN1 (transcobalamin 1)
- S100P (S100 calcium binding protein P)
- RAB25 (RAB25, member RAS oncogene family)
- PRR15L (proline rich 15 like)
- SMIM22 (small integral membrane protein 22)
- MUC5B (mucin 5B, oligomeric mucus/gel-forming)
- RBBP8NL (RBBP8 N-terminal like)
- CTSE (cathepsin E)
- CEACAM7 (CEA cell adhesion molecule 7)
- UGT1A10 (UDP glucuronosyltransferase family 1 member A10)
- PIGR (polymeric immunoglobulin receptor)
- EHF (ETS homologous factor)
- B3GNT3 (UDP-GlcNAc:betaGal beta-1,3-N-acetylglucosaminyltransferase 3)

Set: Epithelial Progenitor cell:Lung
